# amino-acid betaine transport

Organism: Sus scrofa
Source: Gene Ontology annotations
Aspect: biological process
Evidence codes: IEA electronic annotation

The directed movement of betaine, the N-trimethyl derivative of an amino acid, into, out of or within a cell, or between cells, by means of some agent such as a transporter or pore.

Genes annotated directly (1):
- SLC22A15 (solute carrier family 22 member 15): involved in, IEA

Further genes annotated to more specific terms (8):
- PDZK1 (PDZ domain containing 1)
- SLC16A9 (solute carrier family 16 member 9)
- SLC22A1 (solute carrier family 22 member 1)
- SLC22A16 (solute carrier family 22 member 16)
- SLC22A4 (solute carrier family 22 member 4)
- SLC22A5 (solute carrier family 22 member 5)
- SLC25A20 (solute carrier family 25 member 20)
- SLC6A14 (solute carrier family 6 member 14)

Identifier: GO:0015838
Synonyms: betaine transport
Parent terms: is a quaternary ammonium group transport; is a modified amino acid transport
Child terms with annotated genes: carnitine transport (8)
